# basolateral amygdaloid nucleus, anterior part

Organism: Mus musculus (genes given as human orthologs)
Source: Harmonizome dataset Allen Brain Atlas Adult Mouse Brain Tissue Gene Expression Profiles
Set type: tissue
Association: gene-tissue associations by differential expression of gene across tissues
Measurement: gene expression by in situ hybridization

High expression (674):
TCEAL5 ATP6V1A CYB5B SCML4 HGF METRNL ROR1 ADD1 KCNU1 B3GNT4 GABRA2 MEAF6 SDHA CASK CRACR2A NUDCD3 MEI1 EPB42 GDF5 QTRT1 ACTG1 NIFK SNRNP27 ILF2 CFAP276
CEP55 GABRA3 SLC25A44 COX7A2 ZNF395 FNDC4 PRKCI MPST CCDC148 SFMBT1 CIMIP6 USP46 PTPRC WWOX PYY CSF3R SBSN RNASE6 KCTD18 PRR3 GINS3 RUNX3 MAPK8 COMMD4 WTIP
MBLAC2 ACSS3 CLDN14 LCMT1 AP3S1 SIDT1 TMEM256 NIBAN1 APOM SLC75A1 BMP3 TAS2R42 ITGBL1 AFF3 FBXO6 ACP7 NME1 VTI1B RPUSD1 VSTM2B RYBP ASCC2 ISCA1 TNNI3K EPM2A
AK9 UBE2Q1 PCDHGA4 HACE1 SLC1A1 PLAUR SLC17A4 NRAS EEF1E1 CRIPT MZB1 FBXO46 EFNA1 KCNG1 RIMBP2 SACK1G A1CF GLO1 HDAC4 MINDY2 EIF4EBP2 LANCL2 METTL13 SHPK MICAL1
TEFM SLC35F5 TEKT4 ANKFN1 ODAD3 VPS54 YAP1 SORCS2 NR2F1 SNX12 CLIC5 HOXB3 EXOC7 LSM12 PFKL EID1 PAOX MED23 ZNF706 ASH1L SPG11 TBC1D13 SLC6A7 CSTPP1 TAS1R2
RTP4 L2HGDH ZCCHC3 VPS28 KCTD6 VPS4A LPCAT3 ULBP1 HRAS C11orf97 ZKSCAN8 XTBD1 NEURL1B AP1S1 BCL2L2 NFYB PIBF1 ACP1 DPH7 SLC35A4 FSTL3 TXNDC9 FGR EXOC4 NECTIN4
PRRC1 CWC25 MBTD1 AMPH CELSR2 SLC39A11 PPP1R9B ABCA8 MERTK FBXL6 NFU1 GRM8 ONECUT2 UCMA WSB2 MTR BACC1 ZFP92 FAM110C CYP3A5 TEX10 CREB3 PCSK9 RAB24 AASDH
SLC39A1 TARM1 SLC52A2 MIOS XPOT CZIB LPAR3 SLCO2B1 PINX1 IKZF3 STUB1 WDR45B FBF1 AQP11 MARCHF6 CHCHD6 EIF2B2 TNPO2 SRPK1 CS LDAF1 ATAD5 XPO7 EPHA3 IFT22
WT1 CNGA2 ZNF316 RNF2 MED24 SHMT1 SLC30A7 SWI5 AP3M2 CENPT KLB SSX2IP URB1 ASXL3 MBD1 DIABLO KRT39 ZNF830 BDKRB2 VPS53 STK38 UNC13B SYNGR1 LOXL4 TNR
CACNA1B SAA1 NKAIN2 RAD18 ALKBH8 RPH3AL TRPC4AP C6orf141 MTDH SSBP2 PODNL1 USP1 RHBDD1 CASP6 PRR15 ADAM10 OPRK1 CDKN2A NANOS2 KLK7 MAMSTR PAWR TMEM236 POLR2A NEO1
CPS1 OTULINL BBOF1 DTX4 TGM6 CDKN2AIP ADGRF3 TMPRSS7 MED26 UTP4 SPPL3 RAI1 DPY30 MACROD2 YPEL1 FBXO16 SLC68A1 NSMCE3 IRF2BP1 SMYD3 GMIP PAPSS2 HOXD1 TFEC CLSPN
ABRACL NMT2 ZNF668 EDAR CXCL2 EFHD2 SYN2 RMND5B ADGRA2 SEC63 NXNL1 OCRL ZNF560 GALK2 AHDC1 CDH9 HDAC1 HPGDS TAF9 SFTPA1 SPON1 ST14 CAMK2D QTMAN NKAP
KLHL26 ETFBKMT CNTN1 LRRN4CL C12orf71 PADI1 PRKAR1B FGF2 LYPD1 TMEM138 CYB5A NECAB1 BRD7 CBR4 KRAS PLPPR1 RILPL2 CSRNP2 DUS2 PTX3 HOOK1 BOP1 TGM5 RAB3D SACK1E
SLC9A2 AP5M1 SEPTIN12 ALG14 ZNF474 SMYD1 ARHGEF28 SLITRK5 ATG16L1 PLA2G15 GARIN5A KCNMB3 B3GALNT1 ACSL4 TSNAXIP1 MEF2B DOK5 KICS2 PTRH2 PKM ADGRG6 IZUMO3 DR1 CYP8B1 CRTC2
PGAM5 WDR5 EIF4G1 EXD1 PTPN6 USP10 UCP2 TRAPPC6B KLF8 GOLGA7 ZNF777 NMUR1 NEURL4 SH3GL2 MACIR ACOT9 C1QTNF7 ACVR1C PRELID3B CDC6 FEM1A MYOF CNOT1 PEX3 SLC22A14
PDE1A MAP3K5 FBXL16 MIS12 ARHGDIA NUCB2 LRRC73 HCAR1 ZNF652 EPN2 PCF11 ARHGEF7 NCF1 XKR4 ATG14 BBS7 ACVR2A ARFGAP3 ZDHHC7 MMD RSPO2 INS LAMB3 PTP4A2 SCN11A
CCDC181 MORC2 ABCE1 ZDHHC5 PXDN TAF1A RETREG2 CD8A TAS2R41 ERLEC1 ILKAP DHX30 CCHCR1 C8G SMAP1 TNC KRI1 ACTRT3 MEIG1 NCALD LHFPL1 KCTD4 SSR3 MPDZ NOCT
CCDC25 MYADM KERA ERP27 GATD1 FAT1 TMEM221 TAS2R39 NXT1 PEX5 CCND2 SIKE1 TMEM9B RCCD1 JAZF1 DNAJC24 LZTS1 CCDC39 MATR3 IHO1 HSBP1 NAA40 DKKL1 COL7A1 TRAF1
CCKBR STRIP1 PEAK1 AMBRA1 YME1L1 SAT2 SUGCT LIM2 GAL3ST3 INTS13 KIF11 DNAJB11 GRM2 TAS2R14 LOC100130301 PCDHGA7 GTF2H4 EFTUD2 ZNF446 LNX2 PRKACB PPP1R35 PLPBP BNIP1 N4BP2L2
POMK CPNE6 ETNK2 PRRC2B ABRA CALN1 CDC34 PRP4K FMC1 BKGD SERPINA6 ZNF18 THYN1 CCDC54 MYH14 BMP1 MYLK3 EDF1 B4GALT3 SYCE3 RCOR1 ANAPC16 XRN1 SERTAD3 TFDP1
TBL1XR1 MAPK1 RMND1 EIF2AK3 SLC17A5 AMMECR1L SHTN1 SLX4 MAPK7 G6PC2 SLC25A51 RIOK3 EXOC3L1 KRT12 SMPD4 RSBN1 TMEM40 BSN MEOX1 ARL5B EFNA3 PEMT VPS26B PACS1 CHEK1
PSMD8 ATL1 GJB4 POLR2K ACMSD PLEKHF2 MPHOSPH6 APH1B PLCZ1 SLC12A9 ZFP82 TFPT CARM1 LARP1 ARAP2 PRKD2 ADAMTS8 MCUR1 ASTN1 PIANP MTERF4 GPR155 TLX1 RNF138 UBQLN3
MRPS33 PTPRG PFKP OTC ATP6V1G2 CFAP45 PGM2L1 ARPC5 SIRT7 TAOK1 ECM1 DOK3 MAP2K1 CPT1C DDAH2 LYRM1 MAPK8IP2 TMEM98 AP2S1 LACTB NAGK EFL1 POLR1B FLOT1 MMRN1
ZFAND3 TRAPPC3L ISG20L2 ARF1 CACTIN MCM2 SLC25A22 HINFP NSG2 APOB ELP4 ZNF148 ABCC1 THBS3 FHL2 ARID4A H2BC7 NABP2 DOCK4 RPRD1A DUSP19 OTOR AP4S1 PITRM1 GRXCR1
LYRM9 ARMC8 PCNA ISLR2 ATG13 LGI1 HOXD4 ELL2 AGXT PRR12 HESX1 LACTB2 ACP3 RBM26 ENTPD6 HSD3B2 NAA20 GNB1 GIMAP6 TRPV6 PNMA2 ACKR4 IRF4 DNAJC8 SLC22A24
LRRC41 MATN2 KLK9 TOMM6 TECPR2 FAM162A STRA8 ZBTB2 EIF2B4 STAG3 BTK XYLB ELK1 SLC3A2 KLHL20 NDUFB9 FGF14 ABCA6 PBX2 PIF1 XRCC6 FGD3 DPCD PSRC1 DAB2IP
VKORC1L1 FBXW8 RCSD1 CCNT1 MBNL2 SLCO6A1 TMEM121B TXNDC15 ZFP62 OTOF CPLX4 PTBP3 SENP3 ANKRA2 SLC25A21 ZNF473 SLC41A2 CARF HSCB RTN1 DDX54 RARS1 OSBPL10 AP3D1

Low expression (761):
AGTRAP, EPYC, C6orf120, TSTD2, LRRC3C, MYF5, USF3, TTF2, OXA1L, ZAN, TST, HUS1, ACYP1, FAM163A, ZNF567, CDC42BPG, OR10Q1, RTTN, COX7B, TM9SF4, SMC1A, FABP12, PSENEN, GATA2, SOX15,
CTIF, MRGPRX1, RBM48, MRPL24, SNX19, FANCC, ING5, NHLRC3, SH2D4A, BSND, PIR, STK33, RGS9BP, MKRN3, MAGEA10, DNAJC5B, PLA2R1, UBE2U, CEBPG, SERPINB7, SHLD1, AKAP12, VWA5A, OSTN, ZBTB7B,
TSPAN8, MAP7D3, STK24, SCGN, TEDC1, FERMT3, MUL1, SLC23A2, PRDX1, APOL6, CFH, ENPEP, GLRA4, ANXA4, MBOAT1, CD14, PAPOLB, CCDC120, SLC12A3, MGP, HCN4, ZSCAN5B, DSE, ACTR5, NME8,
DRAXIN, OR52B4, RHOA, SEC24C, GPR183, OR3A3, ZNF251, MIER1, TVP23A, PIP4P2, SFR1, SORBS3, RAB20, PPP1R14D, CAPRIN2, FKBP7, MRPS11, ZNF24, INTS4, SGCG, ACSM4, SLC25A12, CYB5D1, SCRN2, GLUL,
ADGRE5, FNBP1, RNF8, CARNS1, ODAD4, HAT1, CDH12, SLC39A2, NECTIN1, FAM170B, CDC26, ANXA5, EIF5B, OR13A1, ANXA1, RAB33A, PEX13, MS4A7, TUBB1, VSIG10, HAUS7, LRRC8C, MRPL57, CFAP161, CLDN7,
CNTFR, SLC20A2, S100A1, MYH13, KLHL7, MYO1A, SIAH1, SMARCD2, MXD3, JARID2, HEPACAM2, RASIP1, MCCC1, PTRHD1, MAF1, RINT1, ZNF579, DLST, MAEL, WIPI2, PAPPA2, PLD5, ZMYM1, MOB3B, PMP22,
SPICE1, HACL1, ZNF827, PSMG2, VWA8, OR2C1, CASP9, FKBP9, PACSIN2, FGF8, KRTCAP3, ADGRF5, DDX11, TLCD3B, ZBTB12, NDRG2, COL11A2, PIGW, C1QTNF3, RPS17, NFATC1, TTPA, CYP2C9, REC114, TNNT2,
HSPG2, STK36, PDCD2L, ADSS1, GALE, COLEC12, KLHL12, TCF7L1, COMMD2, ZNF444, SLC25A27, PCYT2, DDX17, C1orf198, KRT84, PCOLCE, KCNG4, TAF9B, SNX17, ASCC1, KLF3, THNSL1, HOXA10, LAMTOR3, GPSM1,
TNNT1, UAP1L1, HLTF, AVIL, UTF1, TMEM250, HADHB, GLB1L, GRM6, SDSL, PROM2, MCM5, PAK4, TPCN2, HOXD9, GRHPR, NHERF1, NSD2, NTAQ1, SNUPN, G6PD, DGAT1, HADH, CHTF18, RAB38,
RNF13, IGF1R, KRT32, SOS2, PSMB9, CITED1, EIF3K, EMC8, FAM20C, IRF7, OGFOD2, UROD, FBXO36, RIN2, CRYGN, FAM114A2, DCDC1, PPY, ACRV1, PADI2, CDR2, SAMD10, NR1H2, LGI3, ERMARD,
GPR119, LRRN4, CHPF, KRT81, ARHGEF10L, DLX5, TIMP3, CHCHD3, GPR87, SFXN5, CYP2C18, CTNNAL1, WDR36, UBASH3A, TRIM68, CAVIN1, TRIM29, STPG4, SAT1, DACT1, TPRA1, MIF4GD, TNFSF13B, SNX4, PRDM11,
PUS7L, PTGDS, ARHGEF1, UBXN2A, PPP4C, CFL2, CRLF2, ZNF622, STARD9, SLC67A2, THBS2, SLU7, WIPI1, EFR3B, TAS2R13, SLC39A13, TMEM106A, PIGX, NUP54, FAM78B, TMEM185B, GNB2, SLC38A2, PCBD1, PHF5A,
KCNE4, MARCHF8, RPS6, GOLPH3, LGI4, KIF13A, PSMF1, ATXN7, TMEM61, PARP10, KLK6, GLDN, ZNF276, PTGFR, ZCRB1, CCDC184, UMODL1, UAP1, CTDSP1, HIVEP1, EPB41L3, CAVIN4, ALDH9A1, ZBTB7A, PPHLN1,
FRMD4B, OR1J1, RBM27, RIMOC1, PTAR1, LINGO4, EML3, GOLGB1, SMC6, TCHP, CARNMT1, KCNIP4, TNIP3, ADHFE1, KCNH8, MAB21L3, DNAH7, CNTN6, ITGB3BP, SPATA3, P2RY13, LPO, TMEM216, SNX32, LGALS3BP,
AIFM1, RPTN, AHCYL2, FBXL7, LONP2, DISP1, TCAF2, IGFBP2, TRIM31, RARA, FZD1, IL12RB1, ADPRM, STAMBPL1, MSI1, DNAJC25, ABCA12, MMP3, NAXE, MGAT4B, EMC10, ENPP2, PRCC, RELB, KANSL1L,
LAMP2, PRPSAP2, UPK2, YIPF7, CHD1, ZNF267, YIPF1, SMU1, RCAN2, HAL, ABRAXAS1, PHF2, PGLYRP2, C17orf75, ZNF687, SCNM1, MYO1E, NALF1, CREBZF, TMEM169, CKMT2, CTSV, ITGA3, SF3B4, KCNQ1,
SERPINB1, SLC39A14, SLAIN2, PPP2R1A, PPP2R5D, TNS2, CARMIL2, CHMP4C, MYC, RNF213, NFE2, ATRX, RIT2, EIF4A3, EPAS1, RPRD1B, NR1D2, CAMK2G, SERPIND1, HEPACAM, PHACTR4, SLC25A39, MOGAT1, VWCE, TRIP6,
ARID1B, C6orf136, DCX, GJB6, KCNA7, MUSK, PTX4, CHGA, RELA, SOD3, SLC26A11, FFAR4, MGST2, PLA2G2D, PIK3C2G, CDR2L, CST8, VCF1, SELENBP1, SBF1, LRRC36, MRPL13, PSMB11, GBP2, RPTOR,
NUS1, PPP1R21, SPAG1, TJP3, USP18, DCST1, MSANTD3, CACNA2D3, FCGR2A, OSTF1, SCRT2, DNMT1, CELA1, FREY1, ZNF358, ACSF3, UBE2D1, TSC22D3, HDDC3, INPP5A, CCDC47, PIP5KL1, RIPPLY2, KCNMB2, NT5C3A,
CDH19, MICALL2, BCL6B, TSN, AZIN2, PALM2AKAP2, SUSD1, RAD9A, EGFL6, RPS18, FREM2, UFC1, ITFG2, PRND, SYT13, PROP1, B3GNT5, SRPRB, D2HGDH, METRN, PIK3CG, CLDND2, PLEKHG1, OR51S1, STX6,
SLC9A8, MAP3K6, SCN1A, ADAMTSL5, REG3G, IRAK1, KCTD8, RBBP5, JUP, TSPAN11, TSC22D4, MUM1, KCNJ8, VWA5B2, SESTD1, PLCB4, SLC34A1, C12orf43, STMN4, CNN3, LTC4S, LDLRAD3, RFT1, LEPROTL1, GSR,
BCL6, NKRF, MAP2K4, GNRHR, PLAAT3, GUSB, KIRREL2, RGMA, TMEM127, COXFA4L2, PRDX4, PYGB, TMEM260, SNCG, SEZ6L2, SGF29, FBXW10, HOGA1, HCAR2, RRM2, CLASP1, KRTDAP, EEF2, PRDM14, PDIK1L,
UFSP2, ZNF296, PTPN13, USP9X, CFAP126, CHD7, S1PR2, NIPSNAP2, IQCF1, POU2F3, CCDC97, ZNF3, LOC101928991, PPEF1, KIZ, GPATCH11, SRP72, EFEMP2, AGBL1, ACTA2, ST18, SUFU, RBP1, RANGAP1, SNRPD1,
EPPIN-WFDC6, SGCZ, PARP12, UTRN, TRIM54, CAPN9, CENPO, TBC1D15, PLCL1, PNN, RAB13, ZFP69, CLUH, PTPN20, SLC38A1, CENPI, DNTTIP2, GP2, CD300A, TMEM225, TMEM108, SIRT4, PDLIM4, DNAH11, SPARCL1,
DNAAF9, KIF13B, TM2D2, SIK3, PCDHB8, NHERF2, FGF18, FRYL, PIK3CB, COMMD9, NBAS, ALDH5A1, CCDC51, SLC25A42, CYP2R1, AUH, MAVS, ANKAR, IFNGR1, LYZ, MCPH1, CDK2AP2, PSEN2, CXCL3, ACACB,
NKIRAS2, SH2D1A, CHAT, SLC6A11, IFT70B, MB21D2, RENBP, ACSL3, MAPK12, AIG1, PLSCR5, ZHX2, TDRD1, MRGPRE, HORMAD1, ZIC1, DDIT3, CDT1, TLE6, PLAAT1, ACBD3, TCERG1L, TOM1L2, TPD52L3, SYTL3,
LRIG3, GJB1, CFAP100, DNAAF2, FAM228A, ADAMTSL3, NUBP2, CAPN2, SERINC5, WDFY3, EIF2S2, TMEM151B, GNB3, NDUFV1, ARFGEF3, SARNP, XAB2, KBTBD3, ELMOD2, SCGB3A1, ARID5B, UQCRFS1, PIGP, JUN, CACNA1C,
KIAA2013, TRMT112, IBSP, MEIS3, MYB, SMIM3, GGCT, PPP3CC, PLIN4, STIP1, ELOVL5, MAP2K7, S100A14, CA8, RASSF9, WDR31, RND2, FES, FKBP6, PPTC7, B4GALNT2, ODF4, GUCD1, FAN1, FASTKD3,
C1QL4, ZNF780A, MMP2, SLC29A4, MRPL1, MSRB3, CYP27A1, BRF2, CES4A, SFTPC, C2, SLC7A6, ALDH1L1, DNMT3B, SH2D3C, ALDH2, SPOCK3, ADAD2, REG3A, ITIH3, C3orf52, CAT, NGRN, TMED10, HAO1,
ALPG, HOXA9, ITGB1, GFRAL, LRRC3B, DENND4B, GID4, MIA2, FRMD5, CLU, OR1M1, FSIP2, SYT15, SELENOP, KIF5A, PAQR7, ZNF274, KNDC1, COL4A4, ARHGAP12, DIS3, NRG3, SLC5A9, APP, ZSWIM5,
MORF4L1, UBQLNL, VGLL1, KCNAB3, ELP1, WNT2B, ERVFRD-1, MARK4, CLEC14A, HAS2, ELAVL2
